Organism: Homo sapiens
Source: miEAA, miRBase Seed family mature

microRNAs (2):
- hsa-miR-6777-5p
- hsa-miR-6889-5p

microRNA set: CGGGGAG
